negative regulation of chromosome separation
Sus scrofa, Gene Ontology annotations

Any process that stops, prevents or reduces the frequency, rate or extent of chromosome separation.

Identifier: GO:1905819
Synonyms: down regulation of chromosome separation; down-regulation of chromosome separation; downregulation of chromosome separation
Parent terms: is a negative regulation of chromosome segregation; is a regulation of chromosome separation
Regulates: negatively regulates chromosome separation
Child terms with annotated genes: negative regulation of meiotic chromosome separation (2); negative regulation of mitotic sister chromatid separation (22)
Aspect: biological process
Evidence codes: IEA electronic annotation

Genes annotated directly (1):
- TTK (TTK protein kinase): involved in, IEA

Further genes annotated to more specific terms (24):
- BUB1 (BUB1 mitotic checkpoint serine/threonine kinase)
- SPDL1 (spindle apparatus coiled-coil protein 1)
- TEX14 (testis expressed 14, intercellular bridge forming factor)
- ZWINT (ZW10 interacting kinetochore protein)
- PLK1 (polo like kinase 1)
- HASPIN (histone H3 associated protein kinase)
- CHFR (checkpoint with forkhead and ring finger domains)
- RAD21 (RAD21 cohesin complex component)
- BUB3 (BUB3 mitotic checkpoint protein)
- BIRC5 (baculoviral IAP repeat containing 5)
- KLHL22 (kelch like family member 22)
- TRIP13 (thyroid hormone receptor interactor 13)
- ZW10 (zw10 kinetochore protein)
- BUB1B (BUB1 mitotic checkpoint serine/threonine kinase B)
- MOS (MOS proto-oncogene, serine/threonine kinase)
- ZWILCH (zwilch kinetochore protein)
- MAD2L1 (mitotic arrest deficient 2 like 1)
- FBXO5 (F-box protein 5)
- USP44 (ubiquitin specific peptidase 44)
- ZNF207 (zinc finger protein 207)
- ATM (ATM serine/threonine kinase)
- IK (IK cytokine)
- MAD1L1 (mitotic arrest deficient 1 like 1)
- PRODH2 (proline dehydrogenase 2)
